PRPF19
Homo sapiens, Harmonizome dataset Pathway Commons Protein-Protein Interactions

pre-mRNA processing factor 19. PSO4 is the human homolog of yeast Pso4, a gene essential for cell survival and DNA repair (Beck et al., 2008 [PubMed 18263876]).[supplied by OMIM, Sep 2008] (NCBI Entrez Gene Database, 27339)

Link: http://www.ncbi.nlm.nih.gov/gene/27339
Set type: interacting protein
Association: protein-protein associations from low-throughput or high-throughput protein-protein interaction data
Measurement: association by data aggregation

Genes (2143):
VPS35, RPL13, ACIN1, MEPCE, NUCLEOLIN, U2SURP, NIF3L1, KRT1, LRRC40, BAG4, TBKBP1, EIF3E, WDR45B, NAA38, H2BC13, TUBG1, CPSF2, STAT3, ESYT1, EPN1, RPL21, TSN, MRPS35, MLH1, CNOT1,
SSUH2, NEDD8, API5, SRSF8, TPI1, KRT3, POP5, PSMD13, SNRPD3, GVINP1, POLR2C, NME2, THOC2, XPO6, PSMC6, MED12L, ATR, FUS, MTPN, MRPL13, NKAPD1, KRT6C, CDK9, ZC3H13, MRPL40,
POP4, HPRT1, PGD, KRT75, TRIM33, LENG1, RPL29, LIN7C, NOC2L, POLDIP2, SURF4, ZNHIT2, HOMER3, DDX6, DCAF1, BRD2, TNFAIP2, COPB1, RAD21, ACOT9, DCAF7, ACOT8, RPL31, HSPA4L, TAF9,
PHF5A, STAG1, PDCD6, RIOK1, DNAH1, PKN1, MYH9, DDX3X, CRNKL1, GABARAPL2, EXOSC3, PFKP, KRT10, NARS2, PKP1, MCM5, UBE2M, DHX57, DDX55, RPS28, VSIG8, PRMT1, PSMB2, MACF1, PEG3,
DOK1, TFB2M, RBM10, MOV10, TTK, EHMT1, RPS27L, KRT4, PRKCI, ALYREF, RPL7L1, PRPF39, EIF3K, ZNF787, ASF1A, ECPAS, CUL1, FERMT3, EXOC5, AP2A2, HIC2, GTF2B, TRIM55, KBTBD6, HSDL2,
FSCN1, GTSE1, VPS33A, TP53, SSRP1, MTHFD1L, ALDOC, DOCK8, SKIC3, LONP1, NOLC1, RBMXL2, MZT2B, RPS27, CDK4, RPL24, MAGED2, HSP90AA2P, PRC1, WDFY3, MRPL11, RPL35, MRM1, MARK4, EML4,
RAB15, MPO, LAMA5, SPATS2L, GTF3C4, KNL1, EXOC3, MED14, CDC20, TTC27, WIZ, TUBGCP2, SEPTIN2, HAUS7, PCBP1, TIA1, NRP1, U2AF1, BUD23, MAP3K11, PAK1, PCGF3, RPS20, ARFIP1, HTATSF1,
ETV6, RCOR1, ATM, ANP32B, RPS6KA4, EIF2D, RAB3GAP2, EIF4G2, MRPS12, SUPT4H1, CCT8, UBR5, MRE11, NSUN5, PEG10, ZCCHC8, COPA, MED10, ITGB1, YBX1, SETX, NOP53, OLA1, SON, CAMK2G,
TSG101, P4HB, GPC4, MED25, S100A9, FERMT1, METTL1, DDOST, FAR1, RPL7, HDAC2, CWC15, SHC1, TIMM44, BCKDHA, RBM12, RPL27A, CNOT12, PRPF6, HNRNPM, ZFR, EEFSEC, RPL32, SERBP1, YWHAE,
GABARAP, PRKACA, CFL1, PI4KA, SEPTIN9, PARVB, KRT77, EIF2AK2, SNRPB, SNAPC4, H2BC12L, RPS15, CCT7, H1-2, RXRB, MVP, TUT4, PSMG2, KRT80, RPL37A, FYTTD1, POLR2J, DDX5, H2BC15, AAR2,
DUT, BCL2L2-PABPN1, EIF3I, LETM2, RPL35A, WRN, PCF11, WWP1, SLC25A5, MARK2, PYGL, SLK, CEP57, TRIM56, HBS1L, SDHB, EGLN2, BACH1, SUPV3L1, PDIA6, HNRNPF, DDX41, PTBP3, ATP6V1G2, TUBA3E,
CORO1B, STAB1, TUBA4A, RPL15, EWSR1, EIF2S1, MAGEE2, SMC3, NUSAP1, APBB1IP, WDR41, AGL, HMMR, PSMD4, CACYBP, YWHAG, CPSF3, CLIC2, IGF2BP3, DNAAF4, KRT19, CCDC86, SF3A1, SF3B3, HEBP1,
RPS17, YKT6, DIS3, RANBP6, SAAL1, BABAM1, AMPD1, LRBA, TSC22D1, HNRNPR, H2BC11, G3BP1, TBL1XR1, ITGA5, DKC1, BRD7, FBRS, EHD1, EIF6, TADA2A, HADHB, BRD4, CTNND1, CIRBP, S100A10,
RNF17, DARS1, GTF3C1, TRIP12, MDH2, KRT9, H2AZ2, ACTR1A, MED11, TOP1, IGKV1-5, RPL19, UBE2N, MRPL12, DNAJC10, HRNR, DDR1, ZCCHC3, GALE, TCEAL1, RPL36A, NAT10, KIF2C, MORF4L2, YES1,
NR2F6, PACS1, H2BC21, EXOSC10, UPF1, MRPS28, LSM2, DNTT, STX4, HDAC5, HNRNPK, DHX15, DIAPH3, RBM8A, CDC16, RPL7A, CTPS1, USP48, SRPRB, MSANTD4, IER3IP1, PRKAA1, IGHG2, CBR3, FANCI,
HNRNPLL, ZC3HAV1L, EIF4B, SNRPC, THUMPD1, TCP1, EXOSC5, GAR1, SRSF12, CORO1C, MCCC2, GEMIN4, PIP4K2A, KHSRP, IKBKE, U2AF2, SENP3, AQR, STBD1, SPEN, CCDC88C, HACD3, EXOSC9, SMCHD1, MRPS34,
EXOSC4, IGF2BP2, MAPK8, ITPK1, ACTR2, PBXIP1, PIP4K2C, CDK3, MAP2K7, HEXIM1, MYBBP1A, RAVER1, PDCD10, LIN28B, RPL3, SDC2, BCAS2, RACGAP1, NCDN, TRIM11, SEC31B, DNM1L, GTPBP10, NDUFA5, LIN28A,
HMGB1, HP1BP3, TMEM109, TSR2, MED24, MARCKS, ARCN1, EMD, BCL7C, TJP1, MAP7D2, SOX15, CENPV, DDX39A, MED18, DYNLL2, SEC24C, AHSA1, DES, RBM42, SRP19, PRPF40A, SIK2, VAPA, GNB3,
VRK1, YWHAQ, PCNT, YAF2, ZNF326, CKB, PPP2R1B, DCTN1, RACK1, PAFAH1B2, PDF, PRKN, LANCL1, H1-0, ERAL1, MAP2K3, ALDH3A2, NONO, CHTF18, DDX20, CPT1A, NCAPH, HSPH1, CARM1, CWF19L1,
KRT15, GPI, SLC25A3, TSLIG2, H2AC1, DHRS2, LARP1B, HOXA9, SRSF5, TUBB2A, SLC3A2, POLD3, DPF2, RPS4X, GSTO1, GPKOW, CTNNBL1, HOMER1, RTCB, CAMK1D, NAP1L4, CNN3, GTF3C5, TANC2, ASH2L,
OXSR1, HSP90B1, TIMM50, UHRF1, POLR2B, VPS36, CDC73, TUBB6, SND1, METTL13, PDCD7, TRA2B, SMARCA1, TAF5L, NEFM, CAVIN3, DNM2, NIPSNAP2, NAP1L1, SEC16A, RPL30, OBSL1, RPL10, PAIP2, YBX3,
LARP1, CHMP2A, TUBA1B, KRT6B, CASC3, MATR3, COBLL1, NUP37, SUMO1, BMS1, RPTN, RYBP, TEX10, G3BP2, GART, PRDX2, GNL2, GSDME, DDX54, SAR1A, CNBP, ANXA1, CRYBG1, ME2, APOBEC3B,
UBC, NPLOC4, POLR3E, RPL17, USP7, ORC3, RUVBL1, TRIM45, HSPE1, GRB7, USB1, ECD, NXF1, CSNK1A1, RPA1, DDX52, XRCC6, PPIA, SRSF7, AP3B1, TFRC, UCHL5, KRT71, MYL12A, CCDC12,
NUF2, H2BC7, GSPT1, GSK3A, WDR48, MKI67, BCAP31, CHEK1, RNF130, WAPL, LSM6, POLR2A, COPS3, PPP2R1A, SLC27A2, PCBP2, RSRC1, PRP4K, SGPL1, RAB23, HAT1, NME1, ESRP2, RCN2, GCN1,
HIP1R, PELP1, ANAPC2, SNX3, ANXA2, CD2BP2, SMU1, RBM5, HKDC1, PDCD6IP, RAC1, PSMA5, TFCP2, WDR77, AZI2, KHDC4, CALML5, TPX2, EIF3F, GTF3C2, DHX16, ACLY, AFG2B, PPIH, YTHDC1,
POGZ, LAD1, COPE, NUDT16L1, GSN, ANAPC7, CLIC1, TMPO, APOB, MTA2, FGFBP1, BRD8, ANLN, GDI2, NSF, MAPRE1, TDRD5, HUWE1, DSG1, FLNB, ARGLU1, RAB7A, EEA1, EIF3G, RPS6,
SYF2, PSMD11, RPLP2, SLC25A1, FUBP3, TNPO1, EBNA1BP2, TEFM, PRKAA2, XPO1, CCAR1, GNA14, PFN1, PEBP1, RAP1B, FLOT2, SLC25A6, FLNA, DDA1, ERCC1, SLIRP, SMC2, GAPDH, TRMT2A, KRT6A,
EIF3J, NUP93, RPS19BP1, PAXBP1, MRPS17, RBBP6, DRG1, RFX5, SMARCA5, LGMN, TSLIG3B, NARS1, RER1, ATP6V1B2, SRSF11, ASPH, HIRIP3, LRPPRC, PPIE, LASP1, RBBP4, RBM34, ZFP91, DNAJB1, SRP9,
MRPS15, ALKBH5, SNRPD1, GEMIN5, CEP76, MAPK14, PSMC3, EIF3B, LSM14B, SACK1D, USP39, ARL2, TFPI, RPS11, MRPS16, ZC3H11A, DDX47, ENO1, LUC7L3, SERPINB12, FIS1, UBE2O, HOXC9, MPHOSPH10, PTK2B,
CSTF2, NELFB, MDN1, IGF2R, DHX30, IMP3, ATG16L1, DLD, GULP1, IQGAP1, TUBB1, DOK7, NCOR1, EPB41L1, PFN2, PRKDC, PHGDH, HIKESHI, AIMP1, SNX2, LYAR, POLD1, EEF1A1, RBM15, PRKAB2,
TRIP13, MED16, DMAP1, H1-1, THBS1, SUZ12, PSMA6, KIFBP, ACOX1, POLR1C, RABAC1, EIF3D, TCOF1, POLR2D, PA2G4, ASCC3, LAS1L, KRT82, POLR3A, USP15, CPNE1, TMED7, GNL3L, PKP3, KANK2,
HOXB9, MED22, TKT, IPO9, DIAPH1, RPL10L, UNC45A, HMGB2, F7, SRP14, MRPS31, SYMPK, GCFC2, SPTAN1, KTI12, HLA-B, PRKAG2, RANBP2, DIMT1, H4C6, FLII, ALDH2, RCBTB1, PRDX1, ATP5MG,
GNAI3, RFC1, RPL26L1, IARS1, SUMO2, CPNE3, SMARCA2, NR2F2, RPL18, ARL1, ILF2, SEPTIN7, FNIP1, NAPG, ATG7, KRT7, INTS1, THAP1, SFN, DOCK1, DDX42, ST13, EPPK1, BYSL, MED13,
CCT2, COA6, SEC13, VCP, RBM14, MYO15B, MRPS6, NOP9, DDX23, NOM1, RBM26, HNRNPC, EEF1A2, LUC7L2, PDCD5, JUP, DDX50, EIF3H, DIDO1, ADD1, PPP3CB, MED12, HNRNPH1, CMSS1, ANKFY1,
KRT13, DDX56, PTBP1, LENG9, SF3A2, PUM1, POLR1A, YWHAZ, GATAD2A, TMED2, EIF5A2, ARHGEF2, SLTM, CSE1L, INTS13, H1-3, NDUFV2, RPA3, GTPBP4, APOBEC3C, PAK4, KIF4A, GMPPA, STOM, BZW1,
RAB35, PLOD3, MRPS7, FER, VPS28, TOPBP1, MRPL15, INTS3, CHCHD2, EIF3A, NDUFA2, DYNLL1, KIF11, TSLIG3A, KRT14, FANCD2, PSMA2, HDAC6, RPL22, PPID, HOXC8, XPO5, LDHB, EXOC4, COIL,
ARF5, ULK3, POLR1G, HMGB3, RASAL3, PPP1CB, DHX35, MRPS26, PSMD3, CDK1, CELF1, H2AJ, POLE, MLKL, ERCC6L, PRRC2A, UBB, RARS2, NCOR2, EXOC1, SF3B4, HELLS, RPSA, PIP, DNAJC13,
PES1, PPP1CA, TRMT1L, SUPT5H, TFAM, GUCY2F, TAOK1, NELFCD, SNRNP35, GM2A, MAP4K4, MRPS23, METTL16, SMAP2, MRPL48, EPRS1, AZGP1, SEH1L, HNRNPA0, H1-5, PRKCZ, CYP2C8, ERI1, GPS2, ARF6,
KRT18, RPS13, LYZ, PSMD12, MPP2, DDX24, SLC25A4, BCR, RTRAF, AGO1, NKRF, SERPINB3, SNRPF, UBE2S, ACTB, PTBP2, VCL, HNRNPDL, POLRMT, ARNT, AUH, ANAPC10, SNW1, HLTF, NELFE,
LIMA1, FTO, ZNF687, CCNL1, NECAP2, ANAPC1, AIFM1, MPP1, HNRNPD, VPS33B, RPS24, PURA, NCAPD2, MAGOHB, CTTN, RECQL, ZW10, RPS3A, DDB1, PCBD1, WDR62, UPF2, SIK3, PPIL1, BTAF1,
S100A8, CLPB, EIF2B4, TRUB1, UTRN, MICU2, NUP214, SUGT1, ADD3, UBAP2L, KRT33B, TMOD3, PDLIM7, DOCK5, UFL1, KRT73, WDR33, TNRC6B, DHX38, WDR11, RPLP1, RPRD1A, FDFT1, ABCD3, NEK9,
WBP2, DDX19B, CNOT3, ZBTB9, VPS26A, XRCC1, TNRC6C, RPS16, EIF3L, PDHB, EPB41, RBM4B, HNRNPU, KRT24, PIK3R4, CAMSAP3, VIM, DNAJA2, HAGHL, CCNT1, RPL13A, RPS3, DNAJC9, UTP23, NOC4L,
SNU13, LSM12, TTBK2, TRIP11, YWHAB, DHX8, RCC1, AGRN, XAB2, GRSF1, SAP18, PYM1, MED19, ATAD3A, FAM120A, CTCF, BRIX1, CHD4, HNRNPA3, ENAH, FASN, NUAK1, LARP4, SCAF8, GANAB,
EAPP, H1-4, KRT76, AGBL1, ORC2, PRPF8, PIP4K2B, NOTCH1, RPA2, PDXK, ZNF638, TJP2, HNRNPAB, POLR2G, RPL14, RAB10, RPS6KA3, RNPS1, LRRC15, POLDIP3, SMARCB1, DPY30, CDK12, PUS7, RBM4,
TECR, NIPBL, ATG3, AKAP1, RNPC3, FASTKD2, YLPM1, CELF2, TARS2, DCD, ARPC4, PLEC, PDPK1, NR2C2, SEC23B, TOX4, RTCA, HNRNPUL1, MED21, GLRX3, COL1A1, PPP2CA, ABL1, PTCD3, HSPA7,
POLR2L, DLAT, HSPA6, RPL36, COL8A1, AUTS2, CPSF6, ATP5F1B, EGLN3, HSPA9, RPS15A, RPS12, FAM91A1, RBM3, KIDINS220, DDX46, MRPS14, RBM27, AP2M1, H1-10, TBC1D2B, EXOC2, FLCN, SERPINE1, RRBP1,
SRSF6, ALDH9A1, SSBP1, DDX18, EEF2, MYL6, CBS, ATP5F1D, HS2ST1, PECR, AHCY, YY1, NOP58, CAPZB, TP53BP1, FIP1L1, CPSF1, LSM14A, NUP88, DDX28, COPS5, CDK11B, SSR4, CHLSN, ZC3H4,
CHERP, ABCF3, NCOA7, NHP2, CDC5L, USO1, AGO3, SLC1A3, TBK1, CDKN2AIP, PSMC4, CAP1, GNL3, FBRSL1, BMP2K, MED8, LDLRAP1, SLX9, FARP1, COPS6, NOC3L, MRTO4, C18orf32, NIP7, RING1,
ARAP1, MOGS, SCRIB, GFAP, RPS6KB2, FARSB, POF1B, BET1, AP1B1, PRRC2C, RDX, TAGLN2, CALR, KIF27, GNAS, PRKCSH, RPS9, DAP3, LGALS3BP, DSG4, S100A11, YTHDC2, ATG4B, PARP1, ILF3,
SRPK1, ERLIN2, PGAM2, TTN, HNRNPUL2, MTDH, GRWD1, RBMX, KRT31, POLR2H, SHROOM3, ARF4, LRWD1, NEDD4, NKAP, SART3, HNF4A, PPIG, FHOD1, GSK3B, SF1, HARS2, RARS1, ATIC, PABPC1,
KRT85, POP1, ACTN4, LGALS7B, NCBP1, GOLGA2, HNRNPA1, SAP30BP, PAICS, CDK8, RBBP7, H3-4, TK1, COA5, NAA15, TRIM21, FXR1, PCGF5, MAMDC2, SIPA1, DHX36, NCAPD3, PRDX4, PSMA4, ERH,
SRI, PRKCD, VAT1, RPS7, KCNH2, CDK11A, RPS14, SF3A3, ZBTB7C, TSR1, ELP1, KIF21A, TTC9C, MED17, DAB2, DYNC1LI1, YBEY, PRKCA, PFKL, IPO7, GYG1, CRKL, PHB1, SEC23A, NOP14,
CALCOCO2, RPS6KA6, TUBA1C, PPM1D, ACTBL2, RRP12, CSTB, SF3B2, MRPL9, MRPL16, ZRANB2, BZW2, DDRGK1, PPFIA1, LLGL1, PTGES3, USP10, PIM1, GATAD2B, EIF3M, NDUFS3, CSK, TRAP1, PGGT1B, PCNA,
ZC3H14, CAPZA1, TAF15, ECH1, ZC3H15, TMED10, RFC5, RPN2, RBM22, CCNC, RPL38, NUDC, TANK, PUF60, RAB11FIP5, FMR1, WRNIP1, PAXIP1, MRPS18B, NDC80, MET, PKM, SRSF2, KLB, MED28,
RBM17, CMAS, PGAM5, RBM19, LCP1, RPL6, PDLIM5, ARPC3, SMARCE1, UNC80, FUBP1, RALY, HMGA1, TWF1, PPIL4, SUPT16H, NQO2, DNALI1, ACTR3, NBN, MTREX, GSTP1, LSM7, DDX3Y, KDM1A,
C19orf53, RPS19, STRAP, MED7, RPS23, HNRNPH2, ARG1, TUBGCP3, STK4, SRP68, QARS, ANXA11, RPL4, ISY1, IPO4, MRPL22, MED30, UBA5, GPATCH4, SART1, PRKCB, EIF5A, CSNK2B, BAZ1A, PRPF4,
ACAT1, COXFA4, CKAP4, DOCK2, MRPS2, MED1, PRH2, SDAD1, YWHAH, RBFOX2, ZYX, ESS2, CPSF7, HSD17B4, BUB1, ANXA7, CSTF1, NACA, ATP5F1C, RPN1, PLOD1, ARFGEF2, MARCKSL1, ANXA4, PSMB3,
C8orf33, LSM4, NDUFA9, KEAP1, CUL2, LAMB2, DLST, MCM4, NUP107, PTRH2, STAU1, PUS1, NELFA, EXOSC6, RPL26, RBM28, EFCAB14, STIP1, EEF1G, ANK2, XRN2, CLINT1, UTP14A, GUF1, TRIM28,
CAPRIN1, PABPC4, SNRPB2, HSPB1, SMN2, SEC22B, RIF1, CNOT10, PSMA3, NUP155, NSUN4, NUP153, TBL2, SUB1, USP34, ZNF510, YARS2, RSU1, CHD7, PRKAB1, DECR2, COLGALT1, SFPQ, MED26, HSP90AA1,
NUP205, CARD10, NMT1, GTF3C3, NSMAF, MYH10, MLEC, KANSL1, UBN1, EIF5B, C1QBP, SNRPE, MRPL18, RNH1, EHHADH, EMG1, PNPLA6, ESYT2, SHMT2, PDAP1, LSG1, UBA52, TLN2, KRT8, HSPG2,
MRPS18C, CCT6A, MARS1, CDK19, MELK, STRBP, PSMG1, CAND1, SDHA, CDC23, RBBP5, TNPO2, TMLHE, TMEM214, DTYMK, PPA1, EXOC7, DHX9, STK10, CAPG, H2AC4, BUB1B, THRAP3, ATP5PB, CKAP5,
KYAT3, RAP2B, SRRT, TENM3, RANGAP1, NOB1, RFC4, LSM1, CDC40, HPSE, SRP54, NBR1, TSSC4, SNRNP200, VPS51, HARS1, A1CF, AGO2, AURKA, STAG2, MAGT1, PSMC2, LDHA, DCTN2, RAD18,
KPNA1, KIF2A, GLA, NAPA, LRRC1, ASCC2, PRPH, TUBA1A, RPS26, CEP55, PSMC5, SKA3, PHB2, MED31, EXOSC1, GPC6, MARK1, RRP1B, ENO2, PBRM1, LMO7, FAM151B, CNN2, GTF2E1, ACOT13,
CLTC, PSMA7, NF1, LGALS1, BAG6, ITGAV, CCNB1, SIN3A, SNRNP70, HEXIM2, PRPF3, RPL5, ACACA, RNF111, DAZAP1, IMPDH2, POLR2F, MED23, SRSF9, RPS8, IFI16, PFKM, PSMC1, RPS21, MSH6,
RAB1A, EIF4H, BCLAF1, RRS1, PPL, MTA3, HSD17B10, STON2, ALB, DUS3L, GARS1, PRPF38B, RAB33B, DYNC1LI2, WDR6, HSP90AB1, UBD, FEN1, PPP2R2B, ARHGEF1, TMED1, SCAF1, KRT5, PNN, EIF3C,
FTSJ3, TFIP11, HDLBP, COL17A1, EIF4A3, INTS6, SAMHD1, NRG1, EIF4E, EEF1B2, MICU1, ZNF768, HNRNPL, CSTF3, SNAP29, ELF2, CCT5, ATRX, ZC3H18, VDAC2, KPNA2, RBM7, YTHDF3, GTPBP1, CUL3,
RPS2, SNAP23, RPUSD2, DDX17, SMC1A, CTSD, PRPS2, USP9X, TARDBP, TOE1, HYOU1, EPS8L2, PABPN1, MRPS11, G6PD, ATP5PO, TNK1, CCT3, AKAP8, ASF1B, CHD3, RPP30, PSTPIP2, NSD2, PSMB4,
MED6, DICER1, FNTA, PDIA4, FLYWCH1, CANX, DYNC1H1, HSPA1L, POLR3D, AARS1, LIMS1, CHD8, MYL12B, TSLIG3C, MAD1L1, BRCA1, DECR1, ITGA4, SET, DHCR24, ASAH1, VTN, MRPS22, H3-3A, CWC22,
MAP7, SRRM2, CAMK2D, FAF1, WDR5, MBD3, MED20, FLOT1, INTS12, HDAC1, SYNCRIP, CCDC9, PRDX6, TMEM160, GTF2E2, NUP50, EPB41L3, SMARCC2, EIF3CL, TUBGCP4, EHD4, EZR, ARK2N, CBX3, AFDN,
PARVA, CAT, SQSTM1, TGM1, DSP, WWP2, LAMP2, EED, CTSA, ILK, SHOC2, NUP210, GPRC5A, KRT16, DNAJA1, TNIK, IRGQ, LIG3, CLTB, RAB39A, PARP4, H2AC7, MCM2, AP2A1, CALD1,
PSPC1, ALDH1B1, PYCR3, CDSN, CHTOP, CLTCL1, PRKAG1, CPSF4, AAK1, ATP2A2, PPP1CC, SMARCAD1, YIPF1, CLNS1A, SETMAR, EDC4, PGK1, TMC1, GTF2I, HBA2, LARS1, STK3, GOLGB1, RAB5C, NUDT1,
HADHA, DSC1, THOC1, KHDRBS1, RPL18A, PUM3, RPS29, SMAD6, BROX, EPB41L2, YTHDF2, RBM45, APEX1, NOA1, RAB11B, TICAM2, SNRPA1, DBR1, PCMT1, HEY1, STK33, SERPINB4, GIPC1, IGF2BP1, GYS1,
GABARAPL1, RSL1D1, EIF5, PSME3, RPL8, AFG2A, SEC24A, SACK1H, NUDT21, SNX12, TRMT112, MPG, SFI1, ACTN1, UTP3, PICALM, VARS2, RPF2, RPL23, RPS4Y1, LARP4B, KRT78, SPR, RPS4Y2, DGAT2L7P,
XRCC4, DDX27, RBM25, TUBB, SNUPN, NFKB2, YEATS4, GLUD1, SCAF4, CEP250, SNRPG, NIBAN2, EEF1E1, MAP2K4, RPS10, PSMB5, RNMT, SERPINH1, STXBP3, MED13L, LRRC59, RAC3, ETF1, TARS1, SMARCD1,
EFTUD2, CSNK2A1, TGM2, COPB2, PELO, NUMA1, KMT2D, NFIC, KRT17, MORF4L1, XRCC5, BAG2, TXN, HSPD1, ARL8B, PLK1, SNRNP40, RPS6KA1, EXOSC2, MRPL41, MAGOH, HSPA12A, ZC3HC1, RPL27, FBL,
BLM, RPLP0, RNF2, UBL4A, AAMP, MAZ, CDK2, RPL11, DDX39B, HIRA, ABT1, MAP2K2, NCAPG, CTNNA1, RPL34, THOC6, FLG2, SEC24B, IDI1, MCM6, ZC3HAV1, SRPRA, FN1, TMED9, COX5B,
SSB, RAMAC, CLASP1, SF3B5, FBXO22, SRSF1, MTFMT, MRPS27, TRIM29, EIF4EBP3, BUD31, RPS25, SERPINB13, EEF1D, MRPL17, COPG2, RAD50, USP11, TRMT6, IGHM, CSTA, ITCH, CCNL2, ESF1, RPS18,
RFC3, USP24, UMPS, RRP1, CNP, LUC7L, EPDR1, PRCC, NOP2, CDK2AP1, KRT2, AHNAK, HSPA4, PSMD2, NACC1, RUVBL2, SNRNP27, TRRAP, NASP, KCTD12, ROCK2, SRP72, GMPS, EGFR, ACTA2,
RPL23A, TLN1, TBC1D15, DSC2, TIAL1, POLR2E, DDX19A, PUM2, MED15, TUFM, UBE2Q1, MARK3, SRRM1, KLF16, SERPINB2, ABCF1, ATP5F1A, PKN2, QKI, ATP1A2, PRMT5, ANP32A, ADNP, TPR, ITGB4,
RFC2, MIF, MED29, VASP, MYL4, TRA2A, IK, EIF2S3, ATXN2L, KMT2A, TERF2, SF3B1, ELAVL1, TPM3, TUBB4B, RPS5, EIF4A2, RAN, KRT35, CHCHD1, SRSF10, RPP38, COPG1, SAFB2, CCT4,
SPTBN1, EIF2S2, SMURF2, ACTL6A, AURKB, DDX21, RAE1, CDC42, HNRNPA2B1, NPM1, MCM3, POFUT2, KARS1, RFX1, YAE1, GPATCH2, AKR1C1, SRSF4, SYNE1, NFKB1, TGM3, EPS15, LMNA, TRMT61A, RBM39,
ARF1, SEC61B, ZMAT5, S100A16, TUBB3, NOP16, BUB3, AIMP2, QPCT, ISG20L2, NIPSNAP1, DARS2, SNRPD2, GSTK1, NFATC2IP, MTHFD1, LRRC47, SMARCA4, MED4, LSM3, MED27, PLRG1, PLCD3, CAMKK2, DDX31,
MAP1B, MAP4, HSPA5, DEK, WDR18, MSX1, RPL28, GAK, ATP5PD, SKIC8, MED9, SRSF3, PDIA3, PNO1, FAU, C9orf78, TTLL12, DDX1, IDS, DYNC1I2, PLS3, MSN, RCC2, BID, CYP4Z2P,
RPL12, IPO5, SMARCC1, ECT2, PWP1, PPP1R10, POLR3C, CCDC124, SNRPA, PSMB1, CSDE1, DST, NUFIP2, PRDX3, TF, EIF4A1, EIF4G1, UBE2L3, TFG, LIN7A, HSPA1B, MGME1, NSUN2, MSH3, PSMD1,
DEPDC7, NOP56, MRPS9, CHAF1A, UBR4, PIGK, CHD1L, TNK2, SMC4, ALDOA, CLIC5, STK24, TRIM25, RPL10A, RAB8B, CAD, POLR2I, ARID1A, HNRNPH3, INTS8, RO60, KPNB1, COMT, HSPA8, AP2B1,
SREK1, MSH2, C1orf35, CCDC59, CDC27, CSNK2A2, ACADM, RPL37, TAF12, PRPF31, CLP1, SYK, RNF32-DT, GEMIN6, ARRB1, KTN1, SCYL2, CAVIN1
